# metanephric capsule development

Organism: Rattus norvegicus
Source: Gene Ontology annotations
Aspect: biological process
Evidence codes: ISO sequence orthology; ISS sequence or structural similarity

The process whose specific outcome is the progression of the metanephric capsule over time, from its formation to the mature structure. The metanephric capsule is the tough fibrous layer surrounding the metanephros, covered in a thick layer of perinephric adipose tissue. It provides some protection from trauma and damage.

Genes annotated directly (1):
- Foxd1 (forkhead box D1): involved in, ISS; ISO

Identifier: GO:0072213
Parent terms: is a renal capsule development; part of metanephros development
Child terms with annotated genes: metanephric capsule morphogenesis (1)
